# myeloproliferative disorder with eosinophilia

Organism: Homo sapiens
Source: Rat Genome Database disease ontology annotations
Evidence codes: IAGP association of genotype and phenotype

A myeloproliferative neoplasm characterized by chronic proliferation of myeloid cells and eosinophilia in the peripheral blood and bone marrow that has material basis in a fusion of the ETV6 and PDGFRB genes formed by a translocation from chromosome 12 to chromosome 5q32.

Genes annotated directly (1):
- PDGFRB (platelet derived growth factor receptor beta): IAGP from ClinVar PMID:25454926; IAGP from ClinVar PMID:25741868

Identifier: DOID:0111344
Synonyms: atypical Philadelphia-negative chronic myeloid leukemia; chronic myeloproliferative disorder with eosinophilia; Clonal Eosinophilia with Chronic Myeloproliferative Disorder; EMP; Eosinophils, Malignant Proliferation of; MPE
Parent terms: is a chronic myelomonocytic leukemia; is a myeloproliferative neoplasm; is a Eosinophilia; is a hypereosinophilic syndrome
